Organism: Sus scrofa
Source: Gene Ontology annotations
Aspect: biological process
Evidence codes: IBA biological aspect of ancestor; IEA electronic annotation

Genes annotated directly (5):
- ABCA2 (ATP binding cassette subfamily A member 2): involved in, IEA
- ORMDL1 (ORMDL sphingolipid biosynthesis regulator 1): involved in, IBA
- ORMDL2 (ORMDL sphingolipid biosynthesis regulator 2): involved in, IBA
- ORMDL3 (ORMDL sphingolipid biosynthesis regulator 3): involved in, IBA
- RTN4 (reticulon 4): involved in, IEA

GO term: intracellular sphingolipid homeostasis
A homeostatic process involved in the maintenance of a steady state level of sphingolipids within a cell.
Identifier: GO:0090156
Synonyms: cellular sphingolipid homeostasis
Parent terms: is a intracellular chemical homeostasis; is a lipid homeostasis
